GO0016572 histone phosphorylation
Homo sapiens, miEAA, miRWalk GO mature

microRNAs (33):
- hsa-miR-155-5p
- hsa-miR-100-5p
- hsa-miR-27a-3p
- hsa-let-7e-5p
- hsa-miR-10b-5p
- hsa-miR-361-5p
- hsa-miR-505-5p
- hsa-miR-193b-3p
- hsa-miR-21-5p
- hsa-miR-128-3p
- hsa-miR-124-3p
- hsa-miR-16-5p
- hsa-miR-376a-3p
- hsa-miR-103a-3p
- hsa-miR-17-5p
- hsa-miR-19a-3p
- hsa-miR-20a-5p
- hsa-miR-30b-5p
- hsa-miR-148a-3p
- hsa-miR-302d-3p
- hsa-let-7a-5p
- hsa-miR-93-5p
- hsa-let-7f-5p
- hsa-miR-122-5p
- hsa-miR-30a-5p
- hsa-let-7c-5p
- hsa-miR-744-5p
- hsa-miR-101-3p
- hsa-miR-885-5p
- hsa-miR-23b-3p
- hsa-miR-26b-5p
- hsa-miR-423-3p
- hsa-let-7b-5p
